# Stromal cells, Lung

Organism: Homo sapiens
Source: singleCellBase
Tissue: Lung

Markers, PMID 32603599 (3):
COL3A1, FN1, MME

Papers: Single Cell Transcriptomic Analysis Identifies a Unique Pulmonary Lymphangioleiomyomatosis Cell
